# chemorepulsion of axon (GO:0061643)

Organism: Homo sapiens
Source: miEAA, GO Annotations indirect mature

microRNAs (50):
hsa-miR-199a-3p, hsa-miR-6783-5p, hsa-miR-4496, hsa-miR-6769a-3p, hsa-miR-4478, hsa-miR-423-3p, hsa-miR-651-3p, hsa-miR-1913, hsa-miR-361-3p, hsa-miR-2467-3p, hsa-miR-6780b-5p, hsa-miR-148b-3p, hsa-miR-936, hsa-miR-519b-3p, hsa-miR-519c-3p, hsa-miR-324-3p, hsa-miR-6130, hsa-miR-6127, hsa-miR-519a-3p, hsa-miR-5088-3p, hsa-miR-4477b, hsa-miR-6129, hsa-miR-1296-5p, hsa-miR-4313, hsa-miR-6805-5p,
hsa-miR-6133, hsa-miR-3929, hsa-miR-4271, hsa-miR-4779, hsa-miR-6806-5p, hsa-miR-4510, hsa-miR-199b-3p, hsa-miR-6887-3p, hsa-miR-1321, hsa-miR-4725-3p, hsa-miR-93-3p, hsa-miR-3129-5p, hsa-miR-6873-5p, hsa-miR-323a-3p, hsa-miR-335-5p, hsa-miR-222-5p, hsa-miR-486-3p, hsa-miR-488-3p, hsa-miR-4749-3p, hsa-miR-4756-5p, hsa-miR-765, hsa-miR-6762-3p, hsa-miR-500a-5p, hsa-miR-4739, hsa-miR-7106-5p
